GO term: peptidyl-lysine monomethylation
Species: Bos taurus
Database: Gene Ontology annotations
Description: The methylation of peptidyl-lysine to form peptidyl-N6-methyl-L-lysine.
Identifier: GO:0018026
Parent terms: is a peptidyl-lysine methylation
Aspect: biological process
Evidence codes: ISS sequence or structural similarity

Genes annotated directly: involved in, ISS (4):
- KMT5A (lysine methyltransferase 5A)
- METTL18 (methyltransferase 18, RPL3 N3(tau)-histidine)
- SETD6 (SET domain containing 6, protein lysine methyltransferase)
- SMYD2 (SET and MYND domain containing 2)
